# protein heterotetramerization (GO:0051290)

Organism: Mus musculus
Source: miEAA, GO Annotations indirect mature

microRNAs (31):
mmu-miR-129-1-3p, mmu-miR-129-2-3p, mmu-miR-150-5p, mmu-miR-15a-5p, mmu-miR-1896, mmu-miR-1971, mmu-miR-1981-5p, mmu-miR-200a-3p, mmu-miR-200b-3p, mmu-miR-204-5p, mmu-miR-216a-5p, mmu-miR-216b-5p, mmu-miR-223-3p, mmu-miR-24-3p, mmu-miR-301b-3p, mmu-miR-3064-5p, mmu-miR-3083-5p, mmu-miR-3085-3p, mmu-miR-3094-5p, mmu-miR-3110-5p, mmu-miR-329-3p, mmu-miR-339-5p, mmu-miR-340-5p, mmu-miR-3473b, mmu-miR-34b-5p,
mmu-miR-362-3p, mmu-miR-466i-3p, mmu-miR-5125, mmu-miR-5127, mmu-miR-760-5p, mmu-miR-9-5p
